# MAP3K13

Organism: Homo sapiens
Source: Harmonizome dataset Pathway Commons Protein-Protein Interactions
Set type: interacting protein
Association: protein-protein associations from low-throughput or high-throughput protein-protein interaction data
Measurement: association by data aggregation

mitogen-activated protein kinase kinase kinase 13. The protein encoded by this gene is a member of serine/threonine protein kinase family. This kinase contains a dual leucine-zipper motif, and has been shown to form dimers/oligomers through its leucine-zipper motif. This kinase can phosphorylate and activate MAPK8/JNK, MAP2K7/MKK7, which suggests a role in the JNK signaling pathway. [provided by RefSeq, Jul 2008] (NCBI Entrez Gene Database, 9175)

Genes (8):
MAPK8IP1, HLA-DRB3, IKBKB, GLO1, PRDX3, MAP2K7, UBC, STAT3

Link: http://www.ncbi.nlm.nih.gov/gene/9175
